# positive regulation of translational initiation

Organism: Homo sapiens
Source: Harmonizome dataset GO Biological Process Annotations 2025
Set type: biological process
Association: gene-biological process associations from curated gene annotations
Measurement: association by literature curation

Any process that activates or increases the frequency, rate or extent of translational initiation. (Gene Ontology, GO_0045948)

Genes (21):
BOLL CCL5 DAZ1 DAZ2 DAZ3 DAZ4 DAZL DDX3X EIF2B5 HABP4 KHDRBS1 LARP1 MTOR POLR2G RPS6KB1 RPS6KB2 SH3BGRL UHMK1 YTHDF1 YTHDF2 YTHDF3

Link: http://amigo.geneontology.org/amigo/term/GO:0045948
